Organism: Rattus norvegicus
Source: Alliance of Genome Resources disease annotations
Evidence codes: IEA electronic annotation

Associated genes (1):
- Prom1 (prominin 1): implicated via orthology, IEA based on PROM1 (Hsa)

Disease: cone-rod dystrophy 12
A cone-rod dystrophy that has material basis in homozygous or heterozygous mutation in the PROM1 gene on chromosome 4p15.
Identifier: DOID:0111019
Synonyms: CORD12
Parent terms: is a cone-rod dystrophy
